C21orf91 (Homo sapiens): relations recorded in curated interaction databases

C21orf91 interacts with CCDC85B (IntAct/BioGRID) [PMID 16189514]; CDC23 (IntAct/BioGRID) [PMID 32296183]; DDX39A (BioGRID) [PMID 32393512]; FBXL17 (BioGRID) [PMID 31560077]; GORASP2 (IntAct/BioGRID) [PMID 32296183]; GRB2 (IntAct/BioGRID) [PMID 18230642, 18624398]; MZT1 (IntAct/BioGRID) [PMID 26496610]; NUP54 (IntAct/BioGRID) [PMID 32296183]; OIP5 (IntAct/BioGRID) [PMID 32296183]; S100A2 (BioGRID) [PMID 33961781]; SCOC (IntAct/BioGRID) [PMID 28514442, 32296183, 33961781]; SPRED1 (IntAct) [PMID 32814053]; TCHP (IntAct/BioGRID) [PMID 32296183].